# Recurrent Carcinoma

Organism: Homo sapiens
Source: DisGeNET, all sources
Class: Neoplastic Process

Score below 0.1, mostly text-mined (18):
KLK3, BRCA1, CDKN2A, CTNNB1, EGFR, ERBB2, PAEP, RPE65, SOX9, TNF, TP53, TP73, UVRAG, TP63, PDLIM7, CKAP4, SMUG1, ARHGAP24

UMLS: C0549379
